Organism: Homo sapiens
Source: Harmonizome dataset CTD Gene-Chemical Interactions
Set type: chemical
Association: gene-chemical associations by manual literature curation
Measurement: association by literature curation

Genes (11):
- TGFB1 (transforming growth factor beta 1)
- CASP3 (caspase 3)
- IL10 (interleukin 10)
- ARNT (aryl hydrocarbon receptor nuclear translocator)
- HIF1AN (hypoxia inducible factor 1 subunit alpha inhibitor)
- EPO (erythropoietin)
- IFNG (interferon gamma)
- HIF1A (hypoxia inducible factor 1 subunit alpha)
- MAP1LC3B (microtubule associated protein 1 light chain 3 beta)
- GSTP1 (glutathione S-transferase pi 1)
- EP300 (EP300 lysine acetyltransferase)

Gene list: Amphotericin B
A macrolide antibiotic used to treat potentially life-threatening fungal infections. (Chemical Entities of Biological Interest Ontology, CHEBI_2682)
Link: http://ctdbase.org/detail.go?type=chem&acc=D000666
